# Regulation of insulin secretion

Organism: Homo sapiens
Source: miEAA, miRPathDB Reactome mature

microRNAs (4):
- hsa-miR-585-3p
- hsa-miR-1268a
- hsa-miR-6816-3p
- hsa-miR-1268b
